Gene list: activation of protein kinase activity
Species: Homo sapiens
Database: Harmonizome dataset GO Biological Process Annotations 2023
Description: Any process that initiates the activity of an inactive protein kinase. (Gene Ontology, GO_0032147)
Link: http://amigo.geneontology.org/amigo/term/GO_0032147
Set type: biological process
Association: gene-biological process associations from curated gene annotations
Measurement: association by literature curation

Genes (82):
PPIA, STRADA, ITGB1BP1, COPS8, TLR3, ITGB3, ADRA2A, ANGPT1, NTF3, CHRNA3, INSR, MALT1, STRADB, TIRAP, INS, TRAF6, PRRC1, CD86, MARK2, TNFRSF10B, TPX2, CLSPN, NRG1, ADCY8, TGFBR2,
TOM1L1, OSBPL8, MT3, PARK7, TLR6, DYNAP, ANG, PTK2B, CARD14, IGF1, NTRK3, ECT2, ADRA2C, MTOR, PINK1, PDGFB, BORA, LEP, KIF14, ADRA2B, PILRB, TGFB2, TRAF2, RIPK3, IL4,
FGF1, VEGFA, TXN, CCDC88A, IL18, PHB2, PIBF1, WNT5A, EMP2, CALCA, JAK2, TAOK2, PDPK1, PRLR, TNFRSF10A, IRAK1, ADRB2, CAMKK2, MAP3K7, AXIN1, CHI3L1, CAB39L, ZFP91, CAB39, SLC11A1,
PHB1, STK11, TNFSF15, CARD10, GAS6, ABL1, PRKCD
